Disease: Coffin-Siris syndrome 1
Species: Xenopus tropicalis
Database: Alliance of Genome Resources disease annotations
Description: A Coffin-Siris syndrome that has material basis in an autosomal dominant mutation of the ARID1B gene on chromosome 6q25.3.
Identifier: DOID:0070042
Synonyms: ARID1B-related bafopathy; ARID1B-related condition; ARID1B-related disorder; autosomal dominant mental retardation 12; CSS1; HHID
Parent terms: is a Coffin-Siris syndrome
Evidence codes: IEA electronic annotation

Associated genes (2):
- arid1a (AT-rich interaction domain 1A): implicated via orthology, IEA based on osa (Dme)
- arid1b (AT-rich interaction domain 1B): implicated via orthology, IEA based on ARID1B (Hsa), Arid1b (Mmu), osa (Dme)
